Disease: X-linked intellectual developmental disorder 109
Species: Xenopus laevis
Database: Alliance of Genome Resources disease annotations
Description: A syndromic X-linked intellectual disability characterized by mildly to moderately impaired intellectual development associated with learning difficulties, communication deficits, attention problems, hyperactivity, and autistic behavior and that has material basis in disruption of the FMR2 gene (AFF2), either by expansion of a CCG repeat in the 5-prime untranslated region or by deletion.
Identifier: DOID:0080984
Synonyms: AFF2-related condition; fragile site on chromosome Xq28; fragile XE syndrome; FRAXE; FRAXE mental retardation syndrome; FRAXE syndrome
Parent terms: is a syndromic X-linked intellectual disability; is a X-linked recessive disease; is a fragile X syndrome
Evidence codes: IEA electronic annotation

Associated genes (2):
- aff2.S (AF4/FMR2 family member 2 S homeolog): implicated via orthology, IEA based on AFF2 (Hsa)
- aff2.L (AF4/FMR2 family member 2 L homeolog): implicated via orthology, IEA based on AFF2 (Hsa)
